# Acute Respiratory Distress

Organism: Homo sapiens
Source: Harmonizome dataset DisGeNET Gene-Disease Associations
Set type: disease
Association: gene-disease associations curated from genetic association studies
Measurement: genetic association by data aggregation from genome-wide association and other genetic association studies

Genes (137):
- ACE (angiotensin I converting enzyme)
- ACE2 (angiotensin converting enzyme 2)
- ADIPOQ (adiponectin, C1Q and collagen domain containing)
- AGER (advanced glycosylation end-product specific receptor)
- AGT (angiotensinogen)
- AGTR1 (angiotensin II receptor type 1)
- ANGPT1 (angiopoietin 1)
- ANGPT2 (angiopoietin 2)
- ANLN (anillin, actin binding protein)
- APCS (amyloid P component, serum)
- AQP5 (aquaporin 5)
- ARHGEF5 (Rho guanine nucleotide exchange factor 5)
- ATG5 (autophagy related 5)
- CARMIL1 (capping protein regulator and myosin 1 linker 1)
- CBLIF (cobalamin binding intrinsic factor)
- CD40 (CD40 molecule)
- CD40LG (CD40 ligand)
- CDKN3 (cyclin dependent kinase inhibitor 3)
- CFTR (CF transmembrane conductance regulator)
- CHRM3 (cholinergic receptor muscarinic 3)
- CIRBP (cold inducible RNA binding protein)
- COL4A5 (collagen type IV alpha 5 chain)
- CRYGD (crystallin gamma D)
- CTSG (cathepsin G)
- CXCL10 (C-X-C motif chemokine ligand 10)
- CXCL5 (C-X-C motif chemokine ligand 5)
- CXCL8 (C-X-C motif chemokine ligand 8)
- CXCR4 (C-X-C motif chemokine receptor 4)
- DAPK1 (death associated protein kinase 1)
- DCN (decorin)
- DEFB1 (defensin beta 1)
- EGF (epidermal growth factor)
- ELANE (elastase, neutrophil expressed)
- ELAVL1 (ELAV like RNA binding protein 1)
- EPAS1 (endothelial PAS domain protein 1)
- ETS2 (ETS proto-oncogene 2, transcription factor)
- F5 (coagulation factor V)
- FAS (Fas cell surface death receptor)
- FASLG (Fas ligand)
- FGF23 (fibroblast growth factor 23)
- FGF7 (fibroblast growth factor 7)
- GABPA (GA binding protein transcription factor subunit alpha)
- GORASP1 (golgi reassembly stacking protein 1)
- GSDMD (gasdermin D)
- HABP2 (hyaluronan binding protein 2)
- HADHA (hydroxyacyl-CoA dehydrogenase trifunctional multienzyme complex subunit alpha)
- HAVCR1 (hepatitis A virus cellular receptor 1)
- HIF1A (hypoxia inducible factor 1 subunit alpha)
- HMGB1 (high mobility group box 1)
- HMOX1 (heme oxygenase 1)
- HP (haptoglobin)
- HRG (histidine rich glycoprotein)
- HSPA4 (heat shock protein family A (Hsp70) member 4)
- ICAM1 (intercellular adhesion molecule 1)
- IGF1 (insulin like growth factor 1)
- IGFBP3 (insulin like growth factor binding protein 3)
- IL10 (interleukin 10)
- IL17A (interleukin 17A)
- IL18 (interleukin 18)
- IL1A (interleukin 1 alpha)
- IL1B (interleukin 1 beta)
- IL1RN (interleukin 1 receptor antagonist)
- IL2 (interleukin 2)
- IL33 (interleukin 33)
- IL36G (interleukin 36 gamma)
- IL6 (interleukin 6)
- KL (klotho)
- LTA (lymphotoxin alpha)
- MAP3K1 (mitogen-activated protein kinase kinase kinase 1)
- MAPKAPK2 (MAPK activated protein kinase 2)
- MBL2 (mannose binding lectin 2)
- MIF (macrophage migration inhibitory factor)
- MOK (MOK protein kinase)
- MPO (myeloperoxidase)
- MT3 (metallothionein 3)
- MUC1 (mucin 1, cell surface associated)
- MYLK (myosin light chain kinase)
- NAMPT (nicotinamide phosphoribosyltransferase)
- NDRG1 (N-myc downstream regulated 1)
- NFE2L2 (NFE2 like bZIP transcription factor 2)
- NFKB1 (nuclear factor kappa B subunit 1)
- NLRP3 (NLR family pyrin domain containing 3)
- NOS3 (nitric oxide synthase 3)
- NOX1 (NADPH oxidase 1)
- NQO1 (NAD(P)H quinone dehydrogenase 1)
- NR3C1 (nuclear receptor subfamily 3 group C member 1)
- NSMCE3 (NSE3 component of SMC5/6 complex)
- OPRM1 (opioid receptor mu 1)
- P2RX7 (purinergic receptor P2X 7)
- PI3 (peptidase inhibitor 3)
- PIK3CA (phosphatidylinositol-4,5-bisphosphate 3-kinase catalytic subunit alpha)
- PIK3CB (phosphatidylinositol-4,5-bisphosphate 3-kinase catalytic subunit beta)
- PIK3CD (phosphatidylinositol-4,5-bisphosphate 3-kinase catalytic subunit delta)
- PIK3CG (phosphatidylinositol-4,5-bisphosphate 3-kinase catalytic subunit gamma)
- PLA2G10 (phospholipase A2 group X)
- PLA2G2A (phospholipase A2 group IIA)
- PLA2G7 (phospholipase A2 group VII)
- PLAUR (plasminogen activator, urokinase receptor)
- PLCL1 (phospholipase C like 1 (inactive))
- POLDIP2 (DNA polymerase delta interacting protein 2)
- POMC (proopiomelanocortin)
- PPARA (peroxisome proliferator activated receptor alpha)
- PTGS2 (prostaglandin-endoperoxide synthase 2)
- RELA (RELA proto-oncogene, NF-kB subunit)
- REN (renin)
- RENBP (renin binding protein)
- S1PR3 (sphingosine-1-phosphate receptor 3)
- SCGB1A1 (secretoglobin family 1A member 1)
- SELPLG (selectin P ligand)
- SERPINA1 (serpin family A member 1)
- SERPINE1 (serpin family E member 1)
- SERPING1 (serpin family G member 1)
- SFTPA1 (surfactant protein A1)
- SFTPA2 (surfactant protein A2)
- SFTPB (surfactant protein B)
- SFTPC (surfactant protein C)
- SFTPD (surfactant protein D)
- SH2D1A (SH2 domain containing 1A)
- SLC12A2 (solute carrier family 12 member 2)
- SLC2A10 (solute carrier family 2 member 10)
- STAT3 (signal transducer and activator of transcription 3)
- SYT1 (synaptotagmin 1)
- TGFB1 (transforming growth factor beta 1)
- THBD (thrombomodulin)
- TIMELESS (timeless circadian regulator)
- TLR3 (toll like receptor 3)
- TLR4 (toll like receptor 4)
- TM7SF2 (transmembrane 7 superfamily member 2)
- TNF (tumor necrosis factor)
- TPI1 (triosephosphate isomerase 1)
- TREML1 (triggering receptor expressed on myeloid cells like 1)
- TSPO (translocator protein)
- TXN (thioredoxin)
- VEGFA (vascular endothelial growth factor A)
- VPS51 (VPS51 subunit of GARP complex)
- VWF (von Willebrand factor)
- WNK1 (WNK lysine deficient protein kinase 1)

Link: https://www.disgenet.org/browser/0/1/0/C0748355
